Organism: Mus musculus
Source: MSigDB 2026.2.Mm, GO biological process

Members (52):
Abi3, Abi3bp, Adgrl2, Adgrl3, C1ql2, C1ql3, Caskin1, Cbln1, Cdkl5, Clstn3, Cntnap2, Cript, Csmd2, Dlg4, Fgfr1, Grid2, Il1rap, Iqsec2, Lats1, Lingo2, Lrfn1, Lrfn4, Lrrc4, Lrrc4b, Lrrc4c,
Lrrtm1, Lrrtm2, Nlgn1, Nlgn2, Nptn, Nptx1, Nrxn1, Nrxn2, Nrxn3, Ntrk3, Plxnb2, Prickle1, Prickle2, Pten, Ptk2b, Ptpn13, Ptprd, Ptprs, Reln, Sema4a, Shank3, Sipa1l1, Slitrk3, Srgap2, Vstm5,
Wnt7a, Zdhhc12

Gene list: GOBP_EXCITATORY_SYNAPSE_ASSEMBLY
excitatory synapse assembly
Exact source: GO:1904861
